DCLRE1B (Homo sapiens): relations recorded in MSigDB transcription factor motif sets

DCLRE1B has its expression controlled by HNF1A; LEF1.